Organism: Homo sapiens
Source: Harmonizome dataset DisGeNET Gene-Disease Associations
Set type: disease
Association: gene-disease associations curated from genetic association studies
Measurement: genetic association by data aggregation from genome-wide association and other genetic association studies

Genes (20):
DRD3, KRT7, SYN3, SCLY, ADGRL3, DRD5, DGKH, HTR1A, LIN7A, ADIPOQ, TAL1, TPH2, DRD4, CLOCK, BDNF, SNAP25, SLC6A2, SLC6A4, CDH13, SLC6A3

Gene set: Adult Attention Deficit Hyperactivity Disorder
Link: https://www.disgenet.org/browser/0/1/0/C0865424
